Organism: Mus musculus
Source: miEAA, GO Annotations indirect mature

microRNAs (19):
mmu-miR-1187 mmu-miR-1198-5p mmu-miR-124-3p mmu-miR-181a-5p mmu-miR-223-3p mmu-miR-24-3p mmu-miR-297a-5p mmu-miR-297b-5p mmu-miR-297c-5p mmu-miR-3100-3p mmu-miR-466a-5p mmu-miR-466d-5p mmu-miR-466e-5p mmu-miR-466i-5p mmu-miR-466k mmu-miR-466l-5p mmu-miR-466p-5p mmu-miR-511-3p mmu-miR-542-3p

microRNA set: peptidyl-lysine hydroxylation (GO:0017185)
